Disease: nemaline myopathy 2
Species: Xenopus tropicalis
Database: Alliance of Genome Resources disease annotations
Description: A nemaline myopathy that has material basis in homozygous or compound heterozygous mutation in the NEB gene on chromosome 2q23.
Identifier: DOID:0110928
Synonyms: congenital myopathy 2; NEM2; nemaline myopathy 2, autosomal recessive; nemaline myopathy caused by mutation in the nebulin gene; nemaline myopathy, NEB-related; nemaline myopathy type 2
Parent terms: is a autosomal recessive disease; is a nemaline myopathy
Evidence codes: IEA electronic annotation

Associated genes (1):
- neb (nebulin): implicated via orthology, IEA based on NEB (Hsa), Neb (Mmu)
